Set: Negative Regulation of Cellular Process (GO:0048523)
Species: Homo sapiens
Database: Enrichr library GO Biological Process 2026
Set type: genes annotated to a Gene Ontology biological process
Resource: http://www.geneontology.org/

Genes (551):
ABI1, ACTB, ACTL6A, ACTL6B, ACVR1B, ACVRL1, ADAM10, ADAM15, ADAM22, ADAMDEC1, ADAMTS1, ADAMTS8, ADARB1, ADGRB1, ADGRG1, ADORA3, ADRA1A, AGTR2, AKT3, ALDH1A2, ALOX15B, ALOX5, AMIGO2, ANGPT1, ANP32B,
APC, APOA1, APP, APPL2, AQP11, AR, ARHGDIG, ARID2, ASTL, ATF5, ATG101, ATG13, ATP8A2, AVPR2, AZGP1, BAP1, BARD1, BCL6, BCL7A, BCL7B, BCL7C, BECN1, BICRA, BICRAL, BLM,
BMP10, BMP2, BMP4, BMP5, BMP7, BMP8B, BMPR2, BNIP3, BNIP3L, BNIPL, BRCA1, BRD9, BST2, BTG1, BTG2, BTG3, BTG4, CAPRIN2, CBFA2T3, CBLL1, CCAR2, CCDC125, CCDC85B, CCL23, CCL3L1,
CCN3, CCN6, CD164, CD200, CD33, CDC6, CDC73, CDH13, CDK10, CDK5RAP1, CDK6, CDKN1A, CDKN1B, CDKN2A, CDKN2AIP, CDKN2B, CDKN2C, CDKN2D, CDKN3, CDT1, CEBPA, CELF1, CER1, CGREF1, CGRRF1,
CHD5, CHERP, CIB1, CLDN19, CLDN3, CLMN, CLSTN3, CLU, CNOT7, COL18A1, COL4A3, COPS8, CREB3, CRK, CRLF3, CRP, CRYAA, CRYAB, CSNK2B, CSRP3, CTBP1, CTBP2, CTCF, CTNNB1, CTTNBP2NL,
CXCL1, CXCL8, CYP1B1, CYP27B1, DAB2IP, DACT2, DACT3, DCBLD2, DCSTAMP, DCUN1D3, DDAH1, DDX3X, DEFB118, DHRS2, DIS3L2, DLC1, DLEC1, DLG3, DLG5, DLL1, DLL4, DMTN, DNAJA3, DNAJB2, DNMT1,
DPP8, DPP9, DRC4, DRD2, DSCAM, DSP, DUSP1, DUX4, ECRG4, EEF1E1, EI24, EIF2AK2, EIF2AK3, EMILIN1, ENO1, ENPP1, ENPP7, EPHA4, EPHB2, ERBB3, ERBB4, EREG, ESR2, ETS1, F2R,
FABP3, FABP6, FABP7, FBLN1, FBP1, FBXO5, FGFBP1, FHL1, FKTN, FOXO4, FOXP3, FRMD5, FRZB, FTH1, FUZ, FYRD1, FZR1, GATA3, GDF2, GDI1, GJA1, GLMN, GML, GMNN, GNG4,
GPER1, GPLD1, GPNMB, GPR15LG, GSDME, GTPBP4, H2AC4, H2AC6, HGS, HMGA1, HMGA2, HNF4A, HOPX, HOXC9, HOXD10, HPGD, HRAS, HRG, HSPA1A, HSPA1B, HTRA2, HYAL1, HYAL2, IAPP, IFI35,
IFIT3, IFITM1, IFNK, IFNL1, IFNLR1, IGFBP3, IGFBP6, IGFBP7, IL10, IL1A, IL1B, IL6, INCA1, ING1, ING4, ING5, INHA, INHBA, INPP5K, INSM1, IP6K2, IPO5, IPO7, IRF1, IRF6,
ITGA1, ITGAV, ITGB1BP1, ITGB3, JADE1, JAK2, JAM2, KANK2, KAT2B, KCNE1, KLF10, KLF11, KLF4, KNG1, KRAS, LDOC1, LILRB1, LMNA, LPCAT3, LPXN, LYN, MAGI2, MALSU1, MAP2K1, MDK,
MDM4, MECOM, MEN1, METTL21A, MIA3, MIF, MINAR1, MMRN2, MSX1, MT3, MYC, MYH9, MYL2, MYO16, MYOCD, MYOG, NACC2, NAIF1, NCK2, NDRG3, NEURL1, NF2, NFKBIA, NGF, NHERF1,
NIBAN2, NLRP2B, NME1, NME6, NMI, NOS3, NOTCH1, NOTCH4, NOX4, NPM1, NPPB, NPR1, NR1H2, NR1H3, NR4A1, NTRK1, NUDT6, NUP62, NUPR1, NUPR2, OPRM1, OSGIN1, OSGIN2, OSM, OSR1,
P3H1, P3H2, P3H3, PAX2, PBRM1, PDCD5, PDCL3, PDE3B, PDPN, PDS5B, PEPD, PHB1, PHF14, PIK3CA, PIM2, PIN1, PINX1, PKD2, PLAAT4, PLPP1, PLXNB1, PLXNB2, PLXNB3, PLXNC1, PLXND1,
PML, PODN, PODXL, POU1F1, POU4F1, POU4F2, PPARG, PPM1D, PPP1R13B, PPP1R9B, PPP2R5C, PPT1, PRAME, PRDM11, PRKRA, PROX1, PSMC5, PSRC1, PTEN, PTHLH, PTK2B, PTPN14, PTPN2, PTPN6, PTPRJ,
PTPRK, PTPRU, RACK1, RAF1, RAPGEF2, RARG, RARRES1, RASA1, RB1, RB1CC1, RBBP4, RBBP7, RBL1, RBM38, RBM5, RERG, REST, RGCC, RHOB, RIPOR2, RND1, RNF139, RNF167, RNF41, RPS6KA2,
RRP8, RTN4, RUNX3, S100A11, SAV1, SCGB3A1, SCIN, SEMA4D, SEMA5A, SERTAD2, SERTAD3, SESN2, SFRP1, SFRP2, SFRP4, SFRP5, SH2B3, SH3BP4, SHH, SINHCAF, SIPA1, SIRPG, SIRT1, SIRT6, SKI,
SLIT2, SLIT3, SLURP1, SMAD2, SMAD3, SMAD4, SMAD6, SMARCA2, SMARCA4, SMARCC1, SMARCD1, SMYD2, SOD2, SOX17, SPEG, SPHK2, SPIN4, SPINT2, SPN, SPOCK3, SS18, SST, SSTR1, SSTR2, SSTR3,
SSTR4, SSTR5, ST18, ST7L, STK11, STK39, STRN, SULT2B1, SUSD2, SUV39H1, SUZ12, TACSTD2, TAF6, TBX1, TBX2, TBX5, TCHP, TENM1, TENT5B, TENT5C, TERF2, TERT, TES, TESC, TFAP2A,
TFAP2B, TFAP4, TGFB1, TGFB1I1, TGFB2, TGFB3, TGFBI, THAP12, THAP5, THBS1, TIAL1, TIGAR, TM7SF3, TMEM109, TMEM115, TMEM127, TMEM196, TMEM98, TMIGD3, TNF, TNFRSF21, TNFRSF8, TNFRSF9, TNS2, TOB1,
TOB2, TP53, TP53BP2, TP53I11, TP53I13, TP53INP1, TP53TG5, TP63, TP73, TREM2, TSC1, TSC2, TSC22D1, TSC22D2, TSPYL2, TWIST1, TXNIP, ULK1, UMOD, USP17L2, UTP20, VAMP3, VAMP8, VDR, VGLL4,
VHL, WARS1, WAS, WDR6, WFDC1, WFS1, WNK2, WNT1, WNT9A, WT1, WWC1, WWC2, WWC3, XPNPEP1, YBX1, ZBTB17, ZBTB49, ZBTB7C, ZC3H12D, ZKSCAN3, ZNF268, ZNF503, ZNF777, ZNRF4, ZP3,
ZP4
